Organism: Homo sapiens
Source: MSigDB 2026.2.Hs, Human Phenotype Ontology

Members (6):
- POU3F4 (POU class 3 homeobox 4)
- IL11RA (interleukin 11 receptor subunit alpha)
- ENPP1 (ectonucleotide pyrophosphatase/phosphodiesterase 1)
- RAD21 (RAD21 cohesin complex component)
- ABCC6 (ATP binding cassette subfamily C member 6)
- NOG (noggin)

Gene set: HP_STAPES_ANKYLOSIS
Stapes ankylosis. Stapes ankylosis refers to congenital or acquired fixation of the stapes (the stirrup-shaped small bone or ossicle in the middle ear), which is associated with conductive hearing resulting from impairment of the sound-conduction mechanism (the external auditory canal, tympanic membrane, and/or middle-ear ossicles). [https://orcid.org/0000-0002-0736-9199, PMID:12089654]
Exact source: HP:0000381
